# G protein-coupled ADP receptor activity

Organism: Macaca mulatta
Source: Gene Ontology annotations
Aspect: molecular function
Evidence codes: IBA biological aspect of ancestor; IEA electronic annotation

Combining with ADP and transmitting the signal across the membrane by activating an associated G-protein; promotes the exchange of GDP for GTP on the alpha subunit of a heterotrimeric G-protein complex.

Genes annotated directly (3):
- P2RY1 (purinergic receptor P2Y1): enables, IBA; IEA
- P2RY12 (purinergic receptor P2Y12): enables, IEA
- P2RY6 (pyrimidinergic receptor P2Y6): enables, IBA; IEA

Identifier: GO:0001621
Parent terms: is a G protein-coupled purinergic nucleotide receptor activity
